Organism: Homo sapiens
Source: GeneSigDB
Tissue: Lung
Study organism: Human
Platform: affy_U133A
Source paper: PMID 16540645, Table31

Genes (18):
ADCYAP1 ANXA9 BICDL1 BTG3 CLDN15 COBL ELMO3 GPR37 GRB7 HP ID4 KLK11 LRP2 LRRC1 PRR15L PTPRF UPK1B UPK3B

Signature: Lung_LopezRio06_20genes
Table 3. Top 20 probe sets differentially expressed according to histology
